Organism: Homo sapiens
Source: Harmonizome dataset GeneRIF Biological Term Annotations
Set type: biological term
Association: gene-biological term associations from literature-supported statements describing functions of genes
Measurement: association by literature curation

Genes (202):
AGER, AKT1, ALPL, AMBN, AMELX, ANGPT1, ASPN, ATF5, ATP5IF1, BGLAP, BHLHE40, BMP2, BMP4, BMP6, BMP7, BMPR1B, BMPR2, BST1, C1QTNF3, C5AR1, CALCA, CBFB, CBL, CCN4, CD63,
CDK1, CDKN1A, CHRD, COL1A1, COMP, CREB1, CRELD2, CTDP1, CTNNB1, CXCL12, CXCR4, DLX3, DLX5, EFNB2, EGF, EGFR, ENG, EPO, ERF, ESR1, ESR2, ESRRA, ETS2, EZH2, FAU,
FGF18, FGF2, FGF7, FGF9, FGFR2, FGFR3, GDF2, GDF5, GDF6, GDF7, GPM6B, HDAC6, HDAC9, HEY1, HGF, HIF1A, HPSE, HSPA5, HSPG2, IBSP, IGF1, IL4, IL6, IL6R, INSR,
ITGA2, ITGA5, ITGA6, ITGB1, JAG1, KCNJ11, KDM1A, KDM4B, KDM6B, KLF4, LAMA3, LAMB3, LAMC2, LEP, LEPR, LMNA, MAPK1, MAPK11, MAPK14, MAPK3, MEPE, MET, MGP, MIR100, MIR106A,
MIR135B, MIR138-1, MIR140, MIR17, MIR196A1, MIR21, MIR218-1, MIR22, MIR26A1, MIR26B, MIR27A, MIR29B1, MIR31, MIR548D1, MIR548D2, MMP1, MMP13, MSX2, MYOC, NANOG, NELL1, NEWENTRY, NFKB1, NGFR, NOG,
NOTCH1, NOTCH2, NOTCH3, NOTCH4, NR3C1, P2RX7, P2RY6, PALLD, PCIF1, PDE7A, PDGFA, PDGFB, PDGFRA, PDGFRB, PDLIM7, PHEX, PLAUR, PML, POLR2A, POU5F1, PPARG, PRKACA, PRKCA, PROM1, PTH,
PTHLH, PTK2B, PTN, PTPRC, RAMP1, RARG, RELA, RHOA, ROCK1, ROR2, RORB, RUNX2, S100A4, SATB2, SCRG1, SLC20A1, SLC39A1, SMAD2, SMAD3, SMAD5, SMOC1, SNAI2, SOST, SOX11, SOX2,
SOX9, SP7, SPP1, STAT3, STAT6, SVEP1, TBX3, TGFB1, TGFBR1, TLR2, TLR4, TNF, TNFAIP6, TNFRSF11B, TRPV4, TWIST1, UCMA, VCAM1, VEGFA, WNT3A, WNT5A, WT1, WWTR1, XYLT1, YWHAB,
ZBTB16, ZHX3

Gene set: osteogenic
